RNF38
Homo sapiens, miEAA, miRTarBase mature

microRNAs (47):
hsa-miR-142-3p hsa-miR-130a-5p hsa-miR-1910-3p hsa-miR-6816-3p hsa-miR-409-3p hsa-miR-335-5p hsa-miR-373-5p hsa-miR-4668-3p hsa-miR-509-5p hsa-miR-23a-3p hsa-miR-1178-3p hsa-miR-26b-5p hsa-miR-616-5p hsa-miR-4477b hsa-miR-6885-3p hsa-miR-525-5p hsa-miR-873-5p hsa-miR-1250-3p hsa-miR-520a-5p hsa-miR-15b-5p hsa-miR-653-5p hsa-miR-1205 hsa-miR-23b-3p hsa-miR-3180-5p hsa-miR-15a-5p
hsa-miR-1827 hsa-miR-7-5p hsa-miR-16-5p hsa-miR-4722-5p hsa-miR-1286 hsa-miR-7158-5p hsa-miR-488-5p hsa-miR-5585-3p hsa-miR-195-5p hsa-miR-3166 hsa-miR-6077 hsa-miR-23c hsa-miR-4418 hsa-miR-509-3-5p hsa-miR-27b-3p hsa-miR-6511a-5p hsa-miR-3613-3p hsa-miR-371b-5p hsa-miR-8080 hsa-miR-4704-5p hsa-miR-27a-3p hsa-miR-218-5p
